Neutropenia chronic familial
Homo sapiens, Enrichr library Rare Diseases AutoRIF Gene Lists

Set type: genes associated with a disease
Resource: https://amp.pharm.mssm.edu/geneshot/

Genes (89):
- SMAD4 (SMAD family member 4)
- IL1B (interleukin 1 beta)
- CD14 (CD14 molecule)
- PCNA (proliferating cell nuclear antigen)
- CCR7 (C-C motif chemokine receptor 7)
- REN (renin)
- CHIA (chitinase acidic)
- MCEE (methylmalonyl-CoA epimerase)
- TPP2 (tripeptidyl peptidase 2)
- MCL1 (MCL1 apoptosis regulator, BCL2 family member)
- TAFAZZIN (tafazzin, phospholipid-lysophospholipid transacylase)
- CD27 (CD27 molecule)
- CD40 (CD40 molecule)
- MMUT (methylmalonyl-CoA mutase)
- G6PC1 (glucose-6-phosphatase catalytic subunit 1)
- GATA2 (GATA binding protein 2)
- CBLB (Cbl proto-oncogene B)
- MMADHC (metabolism of cobalamin associated D)
- CD34 (CD34 molecule)
- POLK (DNA polymerase kappa)
- CAPS2 (calcyphosine 2)
- CXCL12 (C-X-C motif chemokine ligand 12)
- RHO (rhodopsin)
- MMAB (metabolism of cobalamin associated B)
- ADM (adrenomedullin)
- MBP (myelin basic protein)
- HLA-DRB1 (major histocompatibility complex, class II, DR beta 1)
- PIR (pirin)
- TTC7A (tetratricopeptide repeat domain 7A)
- IL1RN (interleukin 1 receptor antagonist)
- STAT3 (signal transducer and activator of transcription 3)
- BCR (BCR activator of RhoGEF and GTPase)
- SCT (secretin)
- CDKN1A (cyclin dependent kinase inhibitor 1A)
- PIP (prolactin induced protein)
- CD28 (CD28 molecule)
- USB1 (U6 snRNA biogenesis phosphodiesterase 1)
- TLE5 (TLE family member 5, transcriptional modulator)
- IGFBP3 (insulin like growth factor binding protein 3)
- IL6 (interleukin 6)
- MMAA (metabolism of cobalamin associated A)
- BTK (Bruton tyrosine kinase)
- SRC (SRC proto-oncogene, non-receptor tyrosine kinase)
- SLC37A4 (solute carrier family 37 member 4)
- CD70 (CD70 molecule)
- CD52 (CD52 molecule)
- ELANE (elastase, neutrophil expressed)
- RECQL4 (RecQ like helicase 4)
- NLRP3 (NLR family pyrin domain containing 3)
- CSF3R (colony stimulating factor 3 receptor)
- CAPS (calcyphosine)
- CASP3 (caspase 3)
- IL10RB (interleukin 10 receptor subunit beta)
- PLAT (plasminogen activator, tissue type)
- CD33 (CD33 molecule)
- SERPINA1 (serpin family A member 1)
- FAS (Fas cell surface death receptor)
- TSR2 (TSR2 ribosome maturation factor)
- CD19 (CD19 molecule)
- PKHD1 (PKHD1 ciliary IPT domain containing fibrocystin/polyductin)
- LYST (lysosomal trafficking regulator)
- NPS (neuropeptide S)
- NFKB2 (nuclear factor kappa B subunit 2)
- CD177 (CD177 molecule)
- BCL2L1 (BCL2 like 1)
- CXCR4 (C-X-C motif chemokine receptor 4)
- RHOA (ras homolog family member A)
- HP (haptoglobin)
- ACE (angiotensin I converting enzyme)
- MEFV (MEFV innate immunity regulator, pyrin)
- GATA1 (GATA binding protein 1)
- CRP (C-reactive protein)
- GPI (glucose-6-phosphate isomerase)
- SBDS (SBDS ribosome maturation factor)
- FOXP3 (forkhead box P3)
- KIT (KIT proto-oncogene, receptor tyrosine kinase)
- POMC (proopiomelanocortin)
- CD40LG (CD40 ligand)
- REL (REL proto-oncogene, NF-kB subunit)
- TNF (tumor necrosis factor)
- BAX (BCL2 associated X, apoptosis regulator)
- STAR (steroidogenic acute regulatory protein)
- FLT3 (fms related receptor tyrosine kinase 3)
- TBX21 (T-box transcription factor 21)
- SRP54 (signal recognition particle 54)
- CBL (Cbl proto-oncogene)
- GFI1 (growth factor independent 1 transcriptional repressor)
- LBP (lipopolysaccharide binding protein)
- CD4 (CD4 molecule)
